Disease: glutaric acidemia I
Species: Xenopus laevis
Database: Alliance of Genome Resources disease annotations
Description: An organic acidemia characterized by impaired lysine, hydroxylysine, and tryptophan metabolism, increased urinary excretion of glutaric acid, and accumulation of 3-hydroxyglutaric and glutaric acid, resulting in striatal injury and a severe dystonic dyskinetic movement disorder that has material basis in homozygous or compound heterozygous mutation in the GCDH gene on chromosome 19p13.
Identifier: DOID:0111254
Synonyms: GA1; GA I; glutaric academia type 1; glutaric acidemia 1; glutaric acidemia type 1; Glutaric Acidemia Type I
Parent terms: is a autosomal recessive disease; is a organic acidemia; is a Metabolic Brain Diseases; is a Glutaric Aciduria
Evidence codes: IEA electronic annotation

Associated genes (1):
- gcdh.L (glutaryl-CoA dehydrogenase L homeolog): implicated via orthology, IEA based on GCDH (Hsa)
